Organism: Macaca mulatta
Source: Gene Ontology annotations
Aspect: molecular function
Evidence codes: IBA biological aspect of ancestor; IEA electronic annotation

Genes annotated directly (6):
- ALDH1A2: enables, IEA; IBA
- ALDH1A3: enables, IBA; IEA
- ALDH3A1: enables, IEA; IBA
- ALDH1L1: enables, IBA; IEA
- ALDH1B1: enables, IEA; IBA
- ALDH3A2: enables, IBA; IEA

Genes annotated directly: enables, IEA (6):
- ACAD10
- ALDH1A1
- ALDH2
- ALDH4A1
- ALDH7A1
- ALDH9A1

Genes annotated directly: enables, IBA (4):
ALDH16A1 ALDH1L2 ALDH3B1 ALDH3B2

Further genes annotated to more specific terms (8):
- ADH4
- ADH5
- AKR1B1 (aldo-keto reductase family 1 member B)
- AKR1C1
- ALDH5A1
- LOC106996453 (aldo-keto reductase family 1 member B10)
- LOC711440 (aldo-keto reductase family 1 member C3)
- TAS1R2 (taste 1 receptor member 2)

GO term: aldehyde dehydrogenase (NAD+) activity
Catalysis of the reaction: an aldehyde + H2O + NAD+ = a carboxylate + 2 H+ + NADH.
Identifier: GO:0004029
Parent terms: is a aldehyde dehydrogenase [NAD(P)+] activity
Child terms with annotated genes: retinal dehydrogenase (NAD+) activity (7); L-glutamate gamma-semialdehyde dehydrogenase (NAD+) activity (2); succinate-semialdehyde dehydrogenase (NAD+) activity (1); betaine-aldehyde dehydrogenase (NAD+) activity (1); formaldehyde dehydrogenase (NAD+) activity (2); benzaldehyde dehydrogenase (NAD+) activity (4); aminobutyraldehyde dehydrogenase (NAD+) activity (1); 4-trimethylammoniobutyraldehyde dehydrogenase (NAD+) activity (1); fatty aldehyde dehydrogenase (NAD+) activity (2); 3-deoxyglucosone dehydrogenase (NAD+) activity (1); farnesal dehydrogenase (NAD+) activity (1); acetaldehyde dehydrogenase (NAD+) activity (1)
